alcohol-related neurodevelopmental disorder
Xenopus tropicalis, Alliance of Genome Resources disease annotations

A fetal alcohol spectrum disorder that results in central nervous system dysfunction and behavioral and/or cognitive deficits due to prenatal alcohol exposure.

Identifier: DOID:0050667
Synonyms: ARND; static encephalopathy
Parent terms: is a fetal alcohol spectrum disorder
Evidence codes: IEA electronic annotation

Associated genes (5):
- tmcc2 (transmembrane and coiled-coil domain family 2): implicated via orthology, IEA based on Dmtn (Dme)
- tmcc1 (transmembrane and coiled-coil domain family 1): implicated via orthology, IEA based on Dmtn (Dme)
- slc13a2 (solute carrier family 13 member 2): implicated via orthology, IEA based on Indy (Dme)
- slc13a5 (solute carrier family 13 member 5): implicated via orthology, IEA based on Indy (Dme)
- tmcc3 (transmembrane and coiled-coil domain family 3): implicated via orthology, IEA based on Dmtn (Dme)
